Organism: Caenorhabditis elegans
Source: WormEnrichr library Phenotypes WormBase 2018
Set type: genes associated with a phenotype

Genes (153):
acn-1, aco-2, act-5, adk-1, aka-1, algn-2, ant-1.1, apm-1, aps-1, asb-2, B0250.3, B0250.7, C16A3.5, cacn-1, cat-2, cchl-1, che-3, cox-4, cox-5A, cox-5B, cox-6C, cox-7C, crn-5, cyc-1, cyp-42A1,
cytb-5.1, daf-10, daf-15, dhcr-7, did-2, dld-1, dlst-1, drsh-1, dve-1, eat-4, eat-6, ech-6, eef-1A.1, eef-2, egl-4, elo-3, elo-5, elt-2, eps-8, erm-1, F01G4.6, F09E5.11, F36A2.7, F55F10.1, F55F8.2,
fath-1, glr-1, glr-2, gpx-1, hmgs-1, hsp-60, ifa-1, ifa-3, K12H4.5, lars-1, let-363, let-60, let-70, let-754, let-767, lin-32, lpd-7, lpd-8, lpd-9, lpin-1, mask-1, mdh-2, mdt-15, mlst-8, mrpl-37,
mrps-17, mtch-1, ndab-1, ndua-13, ndua-5, nduf-11, nhx-2, nkb-1, npr-1, nuo-1, nuo-2, nuo-3, nuo-4, nuo-5, nuo-6, ostd-1, pabp-2, pars-1, pcyt-1, pept-1, pha-4, pmt-1, ppfr-4, prx-12, prx-13,
prx-14, prx-19, prx-3, prx-5, psf-1, R05D3.8, R07E5.7, rfp-1, rpl-10L, rpl-11.2, rpl-13, rpl-3, rpl-8, rpl-9, rplp-0, rps-11, rps-15, rps-27, rps-8, sbp-1, sco-1, sdha-1, sdha-2, sdhb-1, skpo-3,
skr-10, skr-8, skr-9, spl-1, srg-69, srtx-1, stl-1, syx-2, T02H6.11, tbx-2, tkt-1, tom-1, tomm-20, ubc-6, ubc-9, ubl-5, ucr-1, unc-108, unc-25, unc-32, vha-17, vha-2, vha-3, vha-6, vps-16,
vps-34, wah-1, Y57G11C.1147

Set: foraging behavior variant WBPhenotype:0000662
